GO term: purine nucleotide uniporter activity
Species: Gallus gallus
Database: Gene Ontology annotations
Description: Catalysis of the active transport of purine nucleotides across a membrane by a mechanism involving conformational change, where energy for active transport is derived from membrane potential if the solute is charged.
Identifier: GO:0160042
Parent terms: is a purine nucleotide transmembrane transporter activity; is a membrane potential driven uniporter activity
Aspect: molecular function
Evidence codes: IEA electronic annotation

Genes annotated directly (1):
- SLC17A9 (solute carrier family 17 member 9): enables, IEA
